Gene list: Localized epiphyseal dysplasia
Species: Homo sapiens
Database: Enrichr library Rare Diseases AutoRIF ARCHS4 Predictions
Set type: genes associated with a disease
Resource: https://amp.pharm.mssm.edu/geneshot/

Genes (200):
A2M, ACSS3, ACTA1, ACTN2, ADPRHL1, ADSS1, AGL, AGMAT, AGT, AHSG, ALPK3, AMPD1, ANKRD23, APOB, APOBEC2, APOH, APOM, ART3, ASB10, ASB11, ASB2, ASGR1, ASGR2, ATP1B4, ATP2A1,
BPIFB2, C10orf71, C2orf72, C5, CA3, CACNA1S, CACNG1, CAND2, CASQ1, CASQ2, CAVIN4, CCDC183, CEACAM1, CFI, CKM, CKMT2, CLIC5, CMYA5, COL27A1, COQ8A, CORO6, COX6A2, CP, CRLF1, CSRP3,
CTD-2182N23.1, DES, DHRS2, DHRS7C, DQX1, DUSP9, EML4, ENO3, F5, FABP1, FBP2, FBXO40, FITM1, FMO5, FOXE1, FREM1, GPC3, GPD1L, GPT2, HHATL, HLF, HNF4A, HRC, HSPB7, IGFBP1,
ISM2, ITIH2, ITIH3, JPH2, KBTBD12, KLB, KLHL31, KLHL38, KLHL40, KLHL41, LDB3, LGR5, LMOD2, LRRC14B, LRRC2, LRRC39, MB, MLIP, MMP15, MS4A12, MST1P2, MYADML2, MYBPC1, MYBPC2, MYF6,
MYH7, MYH7B, MYL1, MYL3, MYLK2, MYO18B, MYOM1, MYOM2, MYOM3, MYORG, MYOT, MYOZ1, MYOZ2, MYPN, NEB, NKD1, NMRK2, NOTUM, NPY6RP, NRAP, NT5C1A, NXPE1, NXPE4, OBSCN, PACSIN3,
PDLIM3, PEBP4, PEG3, PERM1, PGAM2, PIGR, PIGZ, PLPP7, PPP1R3A, PRKAA2, PROB1, PTP4A3, PYGM, RBM24, RELN, RHBG, RP11-766F14.2, RP11-903H12.5, RPL3L, RPL7P3, RYR1, S100A1, SCN4A, SEC23A, SEMA4G,
SERPINA11, SERPINA5, SERPINA7, SERPIND1, SERPINF2, SGCA, SGCG, SH3BGR, SLC13A5, SLC22A31, SLC25A4, SLC26A3, SLC26A4, SLC5A5, SLN, SMCO1, SMOC2, SMPX, SMTNL1, SMTNL2, SMYD1, SP5, SRPK3, STYXL2, SVIL,
SYNPO2L, SYPL2, TACC2, TCAP, TCEA3, TF, TG, TMEM38A, TMOD4, TNNC1, TNNC2, TNNI2, TNNT1, TNNT3, TPO, TRDN, TRIM54, TSHR, TTN, TXLNB, UNC45B, USP13, VWCE, XIRP1, XIRP2
